Organism: Drosophila melanogaster
Source: Gene Ontology annotations
Aspect: molecular function
Evidence codes: IBA biological aspect of ancestor; IEA electronic annotation; ISS sequence or structural similarity

Genes annotated directly (5):
- AlkB (AlkB): enables, ISS (part of tRNA wobble cytosine modification); IEA
- CG6144 (uncharacterized protein): enables, ISS; IEA
- JMJD4 (Jumonji domain containing 4): enables, ISS; IBA
- NO66 (Nucleolar protein 66): enables, ISS; IEA
- Phyhd1: enables, ISS

Genes annotated directly: enables, IEA (30):
- CG10814 (uncharacterized protein)
- CG14630 (uncharacterized protein)
- CG15539 (uncharacterized protein)
- CG15864 (uncharacterized protein)
- CG17807 (uncharacterized protein)
- CG18233 (uncharacterized protein)
- CG18234 (uncharacterized protein)
- CG18749 (uncharacterized protein)
- CG31013 (uncharacterized protein)
- CG31016 (uncharacterized protein)
- CG31524 (uncharacterized protein)
- CG32199 (uncharacterized protein)
- CG32201 (uncharacterized protein)
- CG33093 (uncharacterized protein)
- CG33099 (uncharacterized protein)
- CG34345 (uncharacterized protein)
- CG5321 (uncharacterized protein)
- CG5346 (uncharacterized protein)
- CG9698 (uncharacterized protein)
- Hph (HIF prolyl hydroxylase)
- PH4alphaEFB (prolyl-4-hydroxylase-alpha EFB)
- PH4alphaMP (prolyl-4-hydroxylase-alpha MP)
- PH4alphaNE1 (prolyl-4-hydroxylase-alpha NE1)
- PH4alphaNE2 (prolyl-4-hydroxylase-alpha NE2)
- PH4alphaPV (prolyl-4-hydroxylase-alpha PV)
- PH4alphaSG1 (prolyl-4-hydroxylase-alpha SG1)
- PH4alphaSG2 (prolyl-4-hydroxylase-alpha SG2)
- sud1 (sudestada1)
- Tet (Ten-Eleven Translocation (TET) family protein)
- Tmlh (Trimethyllysine hydroxylase)

Genes annotated directly: enables, IBA (7):
- CG14130 (uncharacterized protein)
- CG14331 (uncharacterized protein)
- CG2211 (uncharacterized protein)
- CG30053 (uncharacterized protein)
- CG4036 (uncharacterized protein)
- HSPBAP1 (HSPB1 associated protein 1)
- JMJD7 (Jumonji domain containing 7)

Shown not to apply (1):
- CG34041 (uncharacterized protein): enables, IBA

Further genes annotated to more specific terms (17):
- Asph (Aspartyl beta-hydroxylase)
- CG10600 (uncharacterized protein)
- CG11828 (uncharacterized protein)
- CG18231 (uncharacterized protein)
- CG31021 (uncharacterized protein)
- CG31371 (uncharacterized protein)
- CG4174 (uncharacterized protein)
- JMJD5 (Jumonji domain containing 5)
- JMJD6 (Jumonji domain containing 6)
- Kdm2 (Lysine demethylase 2)
- Kdm3 (Lysine demethylase 3)
- Kdm4A (Lysine demethylase 4A)
- Kdm4B (Lysine demethylase 4B)
- Kdm5 (Lysine demethylase 5)
- PH4alphaNE3 (prolyl-4-hydroxylase-alpha NE3)
- Plod (procollagen lysyl hydroxylase)
- Utx (Utx histone demethylase)

GO term: 2-oxoglutarate-dependent dioxygenase activity
Catalysis of the reaction: A + 2-oxoglutarate + O2 = B + succinate + CO2. This is an oxidation-reduction (redox) reaction in which hydrogen or electrons are transferred from 2-oxoglutarate and one other donor, and one atom of oxygen is incorporated into each donor.
Identifier: GO:0016706
Synonyms: 2-oxoglutarate dioxygenase activity; oxidoreductase activity, acting on paired donors, with incorporation or reduction of molecular oxygen, 2-oxoglutarate as one donor, and incorporation of one atom each of oxygen into both donors
Parent terms: is a oxidoreductase activity, acting on paired donors, with incorporation or reduction of molecular oxygen; is a dioxygenase activity
Child terms with annotated genes: gamma-butyrobetaine dioxygenase activity (3); procollagen-lysine 5-dioxygenase activity (1); peptidyl-proline dioxygenase activity (27); histone H3R2 demethylase activity (1); histone H4R3 demethylase activity (2); histone H3K4me/H3K4me2/H3K4me3 demethylase activity (3); oxidative RNA demethylase activity (1); broad specificity oxidative DNA demethylase activity (1); histone H4K20 demethylase activity (1); trimethyllysine dioxygenase activity (1); histone H3K36 demethylase activity (5); peptidyl-aspartic acid 3-dioxygenase activity (1); DNA 5-methylcytosine dioxygenase activity (2); peptidyl-lysine 5-dioxygenase activity (1); histone H3K27me2/H3K27me3 demethylase activity (1); peptidyl-lysine 3-dioxygenase activity (1); peptidyl-lysine 4-dioxygenase activity (1); peptidyl-arginine 3-dioxygenase activity (1); histone H3K9me/H3K9me2 demethylase activity (1); histone H3K9me2/H3K9me3 demethylase activity (2); histone H3K56me2/H3K56me3 demethylase activity (1); DNA N6-methyladenine demethylase activity (2); 2-oxoglutarate-dependent tRNA 5-methylcytidine formyltransferase activity (1)
